# HNF1B (HNF1 homeobox B)

Organism: Homo sapiens
Source: ChEA3 tissue library, all tissues
Content: genes co-expressed with the factor in samples of this tissue

Co-expressed genes (300):
ANXA4, CFTR, PKHD1, CCDC198, TINAG, DEFB1, GUCA1C, GPR35, MTHFD2P1, CYS1, AICDA, HNF4A, BCL10, PCDHB1, HMGN1P14, PDZK1IP1, SLC3A1, FGD6, SLC17A3, RP11-350G24.2, MFSD6L, OTUD7B, PDGFA, CDKL1, RNF128,
TMEM39A, GAL3ST1, ZNF66, HAVCR1, MUC13, ARSL, ADRB1, TTC22, INAVA, DPP4, UBTFL9, B4GALT1, RP11-420A21.1, ZNF781, TAS2R46, MARCKSL1P2, RP11-628J14.1, RP11-54I5.1, RP11-589F5.4, SULT1A1, ABC7-42418200C9.1, RP11-90O23.1, SLC22A2, RP11-383G10.1, RP11-133L14.2,
CTD-2623N2.3, SYAP1, CHDH, OVCH1, HTR4, RP11-93O17.2, ASCL4, NR5A2, CEACAM7, GS1-124K5.7, RPS3AP46, ZNF688, KRT19P2, HTATSF1P1, ZNF37CP, DNAJC22, MIA2, LPIN3, RP11-286N22.8, CHST4, KCNJ14, FAM3B, KIAA1217, SNAPC5P1, EIF1AD,
SLC41A2, APOA1, LIPH, MOGAT3, DENND2C, HKDC1, OCLN, USH1C, ARIH1, MST1L, RP11-43P5.1, CGN, RP11-700F16.2, SFRP5, GCNT3, HERC2P7, ZFP30, SLC4A4, DCUN1D3, EXPH5, CTD-2620I22.2, NAT8, CYP3A5, BPNT1, BNIP5,
SAMD12, CRYZ, KRTAP5-4, FKBP9P1, SFI1, MARVELD2, RP11-252A24.8, CLPSL2, PPIL6, OR7D2, PDZK1, GPX2, RP11-358L22.2, CHST5, CYSTM1, ASPA, STPG1, HOOK1, NR1H4, TGFA, SLC17A4, CLDN10, ZNF578, GSTO2, RP11-334E6.2,
ALG14, SLC15A1, RGL3, RPL21P13, IFNL3P1, AFMID, PLEKHA1, PCNX2, RP3-401D24.1, HTN3, PAQR5, GCM1, ACAA2, PGBD4, GFPT1, RP11-15G8.1, PLA2G12B, RP11-503N18.5, MALL, RPS10P28, MYO3B, CPEB1, PRXL2C, CTC-360J11.4, C19orf67,
TNFSF10, OR2A7, BLOC1S3, SUCLG2P4, SGPP2, ERLN, PPIE, RPGRIP1, HSD17B2, NIFKP4, KIAA1210, FMR1, FCRL5, AGFG2, GBP1P1, KIF3B, TSPAN8, DNAJB5P1, USP9YP4, RHEX, NR1I3, SERAC1, GGT1, C10orf67, WDR72,
BCL2L15, XYLT2, PSMD12, PAX2, AC063976.7, ANKS4B, POTEC, CCDC186, MACROD2, RPS2P45, EPCAM, VWA2, NKAP, HMGCS2, SPTLC3, DCDC2, TES, AC008686.1, RP11-680E19.1, ARHGEF38, RHD, PATJ, ONECUT3, APOL1, SLC44A3,
PARD6B, SLC25A48, MYRF, RP5-928E24.4, CDH16, A1CF, RPL21P122, CLDN2, SPP1, TLCD2, FGFR4, PCDHB11, SLC16A4, PPIAL4G, TRIML2, FGF8, CCL28, RP11-453N18.1, MAS1, SPATA6L, GRAMD2B, SLC30A7, SYT12, RP11-354K4.1, KCNC4,
SLC36A2, KCTD9P4, SLC17A1, ABCC3, SCIN, TNFRSF13B, MMP7, PARP16, ZNF891, HABP2, PTPN14, AC060834.2, RREB1, TTC39C, AK4P1, PAX8, PRKN, IBA57, CRB3, NDUFA5, SEC14L6, GCG, MIX23, CARD10, HOOK2,
NTNG1, PPM1N, PTGR1, PPARA, IRF4, RP11-690G19.4, CA12, PRPH2, GSTT4, RP11-176H8.1, TNFRSF11A, RP5-1063M23.3, VTN, HDHD3, NNMT, CUBN, PDX1, MIDEAS, CNR2, ARHGEF10, SHF, GPER1, KLLN, MARVELD3, FAM185BP,
PAX5, ARID3A, UBTFL11, KCNJ16, RP11-484L7.1, SERPINA1, PDZD7, CARMIL1, HPN, RP11-113I24.1, SMIM31, GGT6, MS4A10, GPR85, CAPN12, ATP11A, MIER1, MAL2, TMEM41A, ALDH1A1, IL21R, HESX1, CTXND1, VDAC1P8, TRAF3IP2
